Organism: Macaca mulatta
Source: Gene Ontology annotations
Aspect: cellular component
Evidence codes: IEA electronic annotation

Genes annotated directly (1):
- MYBPHL (myosin binding protein H like): located in, IEA

Further genes annotated to more specific terms (25):
- A0A5F8APT4
- ACTA1 (actin alpha 1, skeletal muscle)
- H9H3N9
- LMOD1 (leiomodin 1)
- LMOD2 (leiomodin 2)
- LMOD3 (leiomodin 3)
- MYBPC3 (myosin binding protein C3)
- PVALEF (parvalbumin like EF-hand containing)
- TMOD1 (tropomodulin 1)
- TMOD2 (tropomodulin 2)
- TMOD3 (tropomodulin 3)
- TMOD4 (tropomodulin 4)
- TNNC1 (troponin C1, slow skeletal and cardiac type)
- TNNC2 (troponin C2, fast skeletal type)
- TNNI1 (troponin I1, slow skeletal type)
- TNNI2 (troponin I2, fast skeletal type)
- TNNI3 (troponin I3, cardiac type)
- TNNT1 (troponin T1, slow skeletal type)
- TNNT2 (troponin T2, cardiac type)
- TNNT3 (troponin T3, fast skeletal type)
- TPM1 (tropomyosin 1)
- TPM2 (tropomyosin 2)
- TPM3 (tropomyosin 3)
- TPM4 (tropomyosin 4)
- TRIM32 (tripartite motif containing 32)

GO term: myofilament
Any of the smallest contractile units of a myofibril (striated muscle fiber).
Identifier: GO:0036379
Synonyms: striated muscle filament
Parent terms: is a cellular anatomical structure; part of myofibril
Child terms with annotated genes: striated muscle myosin thick filament (2); striated muscle thin filament (23)
